viral encephalitis
Mus musculus, Rat Genome Database disease ontology annotations

An encephalitis that involves inflammation of the brain caused by viral infection.

Identifier: DOID:646
Synonyms: epidemic encephalitides; epidemic encephalitis; viral infectious encephalomyelitis
Parent terms: is a Central Nervous System Viral Diseases; is a Infectious Encephalitis
Child terms with annotated genes: progressive multifocal leukoencephalopathy (1); subacute sclerosing panencephalitis (3); Herpes Simplex Encephalitis (26); Arbovirus Encephalitis (15); HIV Encephalitis (6)
Evidence codes: IEP expression pattern; IMP mutant phenotype; ISO sequence orthology

Genes annotated directly (12):
- Il33 (interleukin 33): IEP PMID:27334012
- Mmp9 (matrix metallopeptidase 9): ISO PMID:17529876
- Adrb2 (adrenergic receptor, beta 2): ISO from CTD PMID:27400929
- Ido1 (indoleamine 2,3-dioxygenase 1): IMP PMID:30770561
- Becn1 (beclin 1, autophagy related): ISO PMID:21592995
- Cxcl15 (C-X-C motif chemokine ligand 15): susceptibility, ISO PMID:25751776
- Ccr1 (C-C motif chemokine receptor 1): IMP PMID:18158733
- Oprm1 (opioid receptor, mu 1): ISO from CTD PMID:27400929
- Il1rl1 (interleukin 1 receptor-like 1): IEP PMID:27334012 | severity, IMP PMID:27334012
- E2f1 (E2F transcription factor 1): ISO PMID:11896158
- Cd274 (CD274 antigen): IEP PMID:31105690; IMP PMID:20876353; IMP PMID:31105690
- Pdcd1 (programmed cell death 1): IEP PMID:31105690

Further genes annotated to more specific terms (47):
S100b, Ripk3, Cd40, Rfc1, Mmp2, Mfn1, Irf5, Aqp4, Tlr9, Trem2, Mavs, Tyrobp, Snora31, Traf3, Tlr2, Tlr4, Tbk1, Tlr3, Palb2, Ccr2, Ticam1, Lta, Vwf, Gdnf, Calcr,
Stat4, Rigi, Cd40lg, Irf3, Lcn2, App, Ace, Olig2, Cd68, Calca, Cx3cr1, Sting1, Ccr5, Rnasel, Apoe, Tcf20, Cdk5, Camk2n1, Nefl, Unc93b1, Bace1, Ifih1
